Organism: Caenorhabditis elegans
Source: WormEnrichr library GO Cellular Component GeneRIF Predicted zscore
Set type: genes predicted for the term from their co-expression with genes already linked to it

Genes (200):
npp-15, tim-1, dut-1, mcm-7, pgap-1, zif-1, wago-1, nasp-2, drsh-1, T24D1.2, pold-1, npp-10, rcor-1, orc-1, puf-5, herd-1, daf-18, ima-1, Y53F4B.9, hcp-4, F46B6.5, msh-6, ergo-1, athp-1, sin-3,
pig-1, usip-1, rmh-1, ani-1, nemp-1, snpc-1.2, deps-1, picc-1, dnsn-1, T19H12.2, zyg-9, crml-1, hira-1, mcm-4, Y43E12A.3, npp-6, nefr-1, cbd-1, mbtr-1, K12D12.5, dna-2, ect-2, egg-5, glh-3, meg-3,
lin-54, cdt-2, mcm-10, mip-1, D1044.6, brf-1, smgl-2, oops-1, duo-1, cdk-1, mcm-3, gpd-1, T07C4.3, klc-1, C50F2.2, glp-1, cyk-4, orc-4, plk-1, ced-3, C50B6.3, K09E3.7, hcp-2, sumv-1, unc-71,
icp-1, ari-1.4, mre-11, npp-14, ccep-97, smc-4, par-3, gla-3, R119.1, gon-4, rod-1, gldr-2, puf-11, drp-1, ulp-2, mex-5, ntl-2.2, C49F5.6, npp-21, ubr-5, citk-2, npp-5, dgtr-1, C08F8.3, top-2,
Y24F12A.1, dscc-1, morc-1, npp-3, ubq-1, F56C9.6, egg-6, mip-2, nmy-2, mes-4, rnr-1, rad-51, ints-7, memi-1, pid-5, npp-8, imb-2, Y14H12B.2, wee-1.3, tbcd-1, cdc-25.1, duo-3, spt-16, aspm-1, set-24,
mut-7, him-1, spd-5, egg-3, hcf-1, Y119C1A.1, tbc-2, gsox-1, lin-35, memi-2, smc-6, mrp-4, zyg-12, msh-2, hcp-1, efl-1, zen-4, klp-19, lex-1, let-99, sup-17, eri-1, gld-3, W06B4.1, wdr-5.3,
R09A8.2, T05F1.2, hcp-6, aptf-3, trcs-2, act-2, hsr-9, cpb-3, F26G1.1, htp-3, W03C9.2, hrde-1, ythc-2, C27D9.1, dsh-2, lotr-1, klp-18, spd-2, hpo-40, sun-1, ztf-20, isw-1, rif-1.1, mel-28, rga-3,
sep-1, nop-1, pole-1, hat-1, ctf-4, H04D03.2, memi-3, snpc-4, srgp-1, hrpk-2, dsb-2, zwl-1, mcm-2, meg-4, F41G3.6, emb-5, F33E11.3, him-17, ifet-1, F23D12.2, scc-1, apc-1, nos-1, pash-1, ima-2

Gene set: spindle (GO:0005819)
